Gene list: OCI-LY-19
Species: Homo sapiens
Database: Enrichr library DepMap CRISPR GeneDependency CellLines 2023
Set type: genes whose CRISPR knockout reduces the fitness of a cancer cell line
Resource: https://depmap.org/

Genes (663):
TCF3, EDC4, CARM1, HS1BP3, DOLK, H2BC26, SETDB1, ZNF703, SLC20A2, KIAA2013, RFWD3, IDI1, BRMS1, NAA35, DCAF15, SNX8, BCL2, DLST, KRTAP9-6, ANXA13, NFRKB, CXCL1, CYB5B, EZH2, PLEKHM1,
EIF3L, MTRF1L, SULT1A1, RTTN, TACC3, FANCL, GNG4, ASS1, KCNQ5, RHBDF1, SRSF9, CNOT9, FANCM, SHISA5, BRI3, ZNF236, SLX4, CDS2, EMC4, H3C4, TBC1D31, MAF1, MRPL23, WBP4, FAM50A,
DROSHA, FLCN, NONO, SINHCAF, FANCC, CHRNB3, POLR2M, SRRD, FANCB, FANCF, FAM25A, F13A1, HCCS, VDAC2, SRM, UBE2Z, KIF22, ARMCX6, STAG2, GLRX3, MAD1L1, FBXO11, RFK, STRIP1, NDUFA6,
VPS53, SYNCRIP, ARID1A, SLC2A1, UMPS, RPL22L1, CKS2, CEP97, POGZ, MIOS, H2AC8, CHD8, UBE2V2, DNAJA1, FANCD2, RNF25, MED24, PRMT2, MRPS30, RPS27L, LAMTOR4, CHD7, SIVA1, IBA57, GEN1,
YWHAZ, GCSH, TEN1, IPPK, KRTAP5-3, DIDO1, NRAS, HUS1, XRCC1, MRGPRX3, SDHA, CELA2A, AQP12B, SUMO2, CPOX, HIGD2A, H4C5, ATP2C1, ATAD2, H4C7, EIF5AL1, RSPH9, RRAGA, ACR, TUBE1,
C10orf88, FANCI, CCDC47, HSPB7, GCLM, TYRO3, SLC25A5, SOX4, GLS, EIF3K, PLPP5, PRSS50, TMX2, PTBP1, KRTAP4-5, SMARCAL1, GTPBP2, RRN3, COX5B, RBM33, APEX2, CXCL2, NXT1, RPS2, WDR59,
PRRC2C, RER1, GLRX, KCTD5, RCC2, H3C11, CEND1, TEDC1, CEP131, NBEAL2, DKK4, AGA, SMG8, PPA2, DDX1, SIGLEC11, TRIM61, ABHD17A, KNTC1, CENPF, GET4, XRCC2, UBE3D, RAD52, TAFAZZIN,
DEF8, G6PD, CCDC12, MKI67, CDYL, SPRR1A, APRT, CNOT11, YTHDF2, SH3BP5L, STAR, RALGAPA1, ATXN2, PPM1G, BRWD1, TNXB, ZNF572, BRIP1, CEP350, LDB1, CWC25, HPF1, RPL35A, ERCC1, IKBKB,
CLINT1, AZIN1, GPM6A, COASY, COX4I1, LEO1, INTS4, PQBP1, LGALS9, MRM2, ARHGAP45, ZDHHC14, CNPY2, TRMT6, MSI2, ORC3, KAT7, H3C7, MALL, SREBF2, TBL1XR1, DUXA, TRIB1, USE1, EIF4E2,
DAZAP1, BRCA1, ATXN2L, RALA, KCNU1, HLA-A, CPAMD8, ATP5PO, KPNA2, NPC1L1, HGSNAT, PLG, RTRAF, MRPL28, HNRNPA2B1, ATP5MC1, OGA, NSMCE2, PPP1R3G, FGFR1, IQSEC3, POLR1G, FNIP1, UROS, KRAS,
KLRC2, RPL13A, EBF1, LARS2, ZNF143, TSEN34, KAT6A, NFKBIA, EEFSEC, ARID1B, IRF2BP2, MDM4, AK2, CNOT2, FDFT1, MNT, OLA1, MTF1, FIGNL1, LSM1, FURIN, FPGS, STN1, CEP152, SDHB,
NCOA4, LENG1, ARHGEF5, SERF2, FAAP24, QRICH1, ATP5MC2, MUC20, BCS1L, TEDC2, SMG1, PARS2, DDHD2, CHKA, LLPH, SAFB, RNF168, SNRPD3, ASB5, MYBL2, BOD1L1, LIG1, ATAD5, TNFRSF8, UBR5,
ZHX1, ITM2B, YEATS2, PLAT, RPSA, FIRRM, MRE11, CAD, SLC25A51, IMPDH2, MMP23B, ACTR5, CPD, C18ORF21, KLHL38, SMARCA4, PARP1, POLH, REST, ATXN7L3, DPY30, LYSMD1, SLC25A28, KDM5A, PLAGL2,
ITPK1, IGF1R, EEF1A1, NIPBL, CDK6, HSBP1, HEMK2, RPL6, GCLC, ORC2, TRIM28, CASC3, NPB, CROCC, ACD, SH3GL1, CYC1, MSL1, MBTD1, UQCC3, DNLZ, SUZ12, FARS2, RPS10, CTC1,
SPRR1B, SCLY, LCE1F, BAG4, CRYGD, SLC3A2, NSMCE4A, RPIA, CELA3A, EP300, PLAC9, ZNF285, CHTF18, IRS2, LSM12, TTBK1, AARD, LDLRAP1, TMEM242, DYRK1A, SLC25A38, TAF13, UQCR11, FBLIM1, IDH3A,
C8orf33, PUM3, SLC7A5, DPH1, PDSS1, VDAC3, PIK3CA, SLC7A1, REXO2, PRORP, DLD, CCND3, FDX1, SPIDR, CIRSR, BCL7A, COX11, STEEP1, WDR20, METTL5, KDM5C, PRDM1, PSTK, NPM1, CCNF,
RPL7L1, KRTAP19-7, DOLPP1, ATP5MG, KPNA4, SLC25A26, RPL36A, H4C9, KRTAP4-9, SPCS1, ELOF1, DHX29, SQLE, ATAD3A, AKR7A3, NDUFB4, LPA, ADRB3, SMS, DCTD, USP32, PAX5, CENPX, TUFM, RABIF,
USP1, MEAF6, NAF1, YIPF3, POT1, ELOA, GIGYF2, SHOC2, CAB39, TNFRSF11B, MTSS1, TRIM33, SMARCD1, ATP13A1, CXXC1, ZEB2, ARL2BP, USF1, RAF1, POLE3, LCE2C, ABRAXAS1, TLE4, OTUD5, POM121,
ADAT3, RPP25L, WDR36, SNRPA, SEPSECS, UCK2, MRPS31, PAGR1, PPCS, HROB, FANCE, MDM2, GPAT2, RPL23A, MPHOSPH8, EXOC8, MZF1, ARF6, WDR37, CHTOP, TADA3, PRKRIP1, EMC1, SEPHS2, SNTB1,
DCPS, MSL2, NDUFB1, UTRN, KRTAP5-1, MPHOSPH6, BRD1, COMMD4, PIGH, UBE2J2, CD19, TMEM230, IREB2, PFAS, SMARCC1, CEBPD, C17orf58, KRTAP10-9, GSS, PIM2, KLF16, FAM110C, FCGR1A, CBX3, NAMPT,
TKT, RAB43, VCF2, TRIP13, CDIN1, ADAM29, DPH6, NMNAT1, RANBP1, VPS29, TRMT61A, TXNRD1, ENPP7, XAGE3, FANCA, LAGE3, VEGFC, PNKP, SP2, LIAS, PTTG1, WNT5B, TEKT2, RMI2, SLC4A7,
STK11, ZW10, FAF2, TAF6L, AP3M2, RPS6KA1, HSPA6, VEZF1, RPL15, WDR70, CDRT15, CDCA3, MED19, ADSS2, SACK1A, FOXO1, TDG, ARID5B, CDC25A, RNASEH2A, METTL1, UBE2T, ETNK1, DAXX, TRNAU1AP,
NCDN, TOX4, CMIP, KRTAP21-1, ZFC3H1, DICER1, NDRG3, COXFA4, TADA2B, FLII, ZBTB45, WDR48, PDE6G, GTPBP1, ZNF322, TPRKB, SLC7A11, HAS2, SS18, NSMCE1, DHODH, ZFR, MCM8, DLGAP5, ATIC,
RNASEH2C, PRB4, BTBD7, H4C3, UXS1, ENPP2, GATC, SLC38A2, MIMS1, MEF2C, EGLN1, ARF1, VMA21, TCF4, MYB, SDHAF2, RPL21, CHTF8, PPM1D, STARD7, MATR3, STK40, SLC20A1, DCP2, COP1,
DMAC1, PIM3, HSD17B10, EED, ZBTB2, PI4KB, QRSL1, TSGA10IP, H2AC7, LRATD2, ZNF217, PIN4, ATRX, ANKRD49, MTHFD1, C9orf78, TUBD1, SSX3, FRS3, CADM4, ENO1, MCMBP, LRP8, ISL2, FLVCR1,
FH, CTDNEP1, KCTD10, FAAP100, ZWILCH, VPS54, OTUB1, CDK10, SPATA4, EFR3A, ATP1B3, DHX35, MEN1, GLRX5, DHX30, NR2C2AP, USP17L10, ATP2B1, COX6C, RHOH, CA5A, MRPL17, RPUSD4, COQ2, MPRIP,
UBE2S, RIF1, VEZT, SAP130, CHAMP1, CYLD, GART, RAC3, THRAP3, IFITM5, TSLIG3B, PAK2, GTSE1
